Disease: primary immunodeficiency disease
Species: Xenopus laevis
Database: Alliance of Genome Resources disease annotations
Description: An immune system disease that results when one or more essential parts of the immune system is missing or not working properly at birth due to a genetic mutation.
Identifier: DOID:612
Synonyms: antibody deficiency syndrome; antibody deficiency syndromes; hypoimmunity; immune deficiency disorder; immunodeficiency syndrome; immunological deficiency syndrome
Parent terms: is a syndrome; is a immune system disease
Child terms with annotated genes: autoinflammatory disease (119); immunodeficiency 113 (2); Schimke immuno-osseous dysplasia (1); lymphoproliferative syndrome (463); Griscelli syndrome (6); immunodeficiency 80 (1); immunodeficiency 81 (1); immunodeficiency 82 (2); immunodeficiency 84 (2); immunodeficiency 85 (2); immunodeficiency 88 (2); immunodeficiency 90 (2); immunodeficiency 91 (2); immunodeficiency 92 (2); immunodeficiency 93 (2); immunodeficiency 95 (1); immunodeficiency 96 (1); immunodeficiency 101 (1); immunodeficiency 106 (2); immunodeficiency 107 (1); immunodeficiency 108 (2); immunodeficiency 109 (2); immunodeficiency 114 (1); immunodeficiency 118 (2); immunodeficiency 127 (2); immunodeficiency 132B (2); immunodeficiency 132A (2); immunodeficiency 131 (2); autoinflammation, antibody deficiency, and immune dysregulation syndrome (1); immunodeficiency, developmental delay, and hypohomocysteinemia (2); sideroblastic anemia with B-cell immunodeficiency, periodic fevers, and developmental delay (2); NK cell deficiency (2); T cell and NK cell immunodeficiency (10); polymyositis (42); ectodermal dysplasia and immune deficiency (3); autoimmune interstitial lung, joint, and kidney disease (2); immunodeficiency-centromeric instability-facial anomalies syndrome (5); Riddle syndrome (2); immunodeficiency 42 (2); immunodeficiency 31B (2); immunodeficiency 31A (2); immunodeficiency 31C (2); immunodeficiency 21 (2); immunodeficiency 57 (2); combined immunodeficiency (92); dendritic cell deficiency (2); immunodeficiency 39 (1); immunodeficiency 18 (2); immunodeficiency 44 (2); immunodeficiency 65 (2); immunodeficiency 43 (2); immunodeficiency 35 (1); immunodeficiency 45 (2); immunodeficiency 28 (2); immunodeficiency 66 (2); immunodeficiency 47 (2); hepatic venoocclusive disease with immunodeficiency (1); T cell deficiency (20); primary biliary cholangitis (62); ataxia telangiectasia (15)
Further genes annotated only to more specific terms: 1077
Evidence codes: IEA electronic annotation

Associated genes (33):
- pole.L (polymerase (DNA directed), epsilon, catalytic subunit L homeolog): implicated via orthology, IEA based on POLE (Hsa)
- lig1.L (ligase I, DNA, ATP-dependent L homeolog): implicated via orthology, IEA based on LIG1 (Hsa)
- dock11.L (dedicator of cytokinesis 11 L homeolog): implicated via orthology, IEA based on DOCK11 (Hsa)
- dsg1.S (desmoglein 1 S homeolog): implicated via orthology, IEA based on DSG1 (Hsa)
- rpsa.L (ribosomal protein SA L homeolog): implicated via orthology, IEA based on RPSA (Hsa)
- lamtor2.L (late endosomal/lysosomal adaptor, MAPK and MTOR activator 2 L homeolog): implicated via orthology, IEA based on LAMTOR2 (Hsa)
- prim1.S (DNA primase subunit 1 S homeolog): implicated via orthology, IEA based on PRIM1 (Hsa)
- irak1.L (interleukin 1 receptor associated kinase 1 L homeolog): implicated via orthology, IEA based on IRAK1 (Hsa)
- rpsa.S (ribosomal protein SA S homeolog): implicated via orthology, IEA based on RPSA (Hsa)
- lamtor2.S (late endosomal/lysosomal adaptor, MAPK and MTOR activator 2 S homeolog): implicated via orthology, IEA based on LAMTOR2 (Hsa)
- tlr3.L (toll like receptor 3 L homeolog): implicated via orthology, IEA based on TLR3 (Hsa)
- irak1.S (interleukin 1 receptor associated kinase 1 S homeolog): implicated via orthology, IEA based on IRAK1 (Hsa)
- fcho1.S (FCH and mu domain containing endocytic adaptor 1 S homeolog): implicated via orthology, IEA based on FCHO1 (Hsa)
- stk4.L (serine/threonine kinase 4 L homeolog): implicated via orthology, IEA based on STK4 (Hsa)
- foxn1.S (forkhead box N1 S homeolog): implicated via orthology, IEA based on FOXN1 (Hsa)
- jak1.S (Janus kinase 1 (a protein tyrosine kinase) S homeolog): implicated via orthology, IEA based on JAK1 (Hsa)
- tpp2.S (tripeptidyl peptidase 2 S homeolog): implicated via orthology, IEA based on TPP2 (Hsa)
- card9.S (caspase recruitment domain family member 9 S homeolog): implicated via orthology, IEA based on CARD9 (Hsa)
- irak4.L (interleukin 1 receptor associated kinase 4 L homeolog): implicated via orthology, IEA based on IRAK4 (Hsa)
- casp8.L (caspase 8 L homeolog): implicated via orthology, IEA based on CASP8 (Hsa)
- tet2.S (tet methylcytosine dioxygenase 2 S homeolog): implicated via orthology, IEA based on TET2 (Hsa)
- myd88.L (myeloid differentiation primary response 88 L homeolog): implicated via orthology, IEA based on MYD88 (Hsa)
- stk4.S (serine/threonine kinase 4 S homeolog): implicated via orthology, IEA based on STK4 (Hsa)
- myd88.S (myeloid differentiation primary response 88 S homeolog): implicated via orthology, IEA based on MYD88 (Hsa)
- card9.L (caspase recruitment domain family member 9 L homeolog): implicated via orthology, IEA based on CARD9 (Hsa)
- tet2.L (tet methylcytosine dioxygenase 2 L homeolog): implicated via orthology, IEA based on TET2 (Hsa)
- dsg1.L (desmoglein 1 L homeolog): implicated via orthology, IEA based on DSG1 (Hsa)
- jak1.L (Janus kinase 1 (a protein tyrosine kinase) L homeolog): implicated via orthology, IEA based on JAK1 (Hsa)
- dpp9.L (dipeptidyl-peptidase 9 L homeolog): implicated via orthology, IEA based on DPP9 (Hsa)
- fcho1.L (FCH and mu domain containing endocytic adaptor 1 L homeolog): implicated via orthology, IEA based on FCHO1 (Hsa)
- jak3.L (Janus kinase 3 (a protein tyrosine kinase, leukocyte) L homeolog): implicated via orthology, IEA based on JAK3 (Hsa)
- tpp2.L (tripeptidyl peptidase 2 L homeolog): implicated via orthology, IEA based on TPP2 (Hsa)
- foxn1.L (forkhead box N1 L homeolog): implicated via orthology, IEA based on FOXN1 (Hsa)
